Disease: intermediate uveitis
Species: Xenopus tropicalis
Database: Alliance of Genome Resources disease annotations
Description: Inflammation of the pars plana, ciliary body, and adjacent structures.
Identifier: DOID:12732
Synonyms: chronic cyclitis; peripheral uveoretinitis
Parent terms: is a uveitis
Evidence codes: IEA electronic annotation

Associated genes (3):
- tnf (tumor necrosis factor): implicated via orthology, IEA based on TNF (Hsa)
- il10 (interleukin 10): marker via orthology, IEA based on IL10 (Hsa)
- ccr2 (chemokine (C-C motif) receptor 2): implicated via orthology, IEA based on CCR2 (Hsa)
